GO term: membrane hyperpolarization
Species: Homo sapiens
Database: Gene Ontology annotations
Description: The process in which membrane potential increases with respect to its steady-state potential, usually from negative potential to a more negative potential. For example, during the repolarization phase of an action potential the membrane potential often becomes more negative or hyperpolarized before returning to the steady-state resting potential.
Identifier: GO:0060081
Parent terms: is a regulation of membrane potential
Aspect: biological process
Evidence codes: IBA biological aspect of ancestor; IEA electronic annotation; IMP mutant phenotype; ISS sequence or structural similarity

Genes annotated directly (5):
- KCNC2 (potassium voltage-gated channel subfamily C member 2): involved in, ISS
- KCTD7 (potassium channel tetramerization domain containing 7): involved in, IBA; IEA
- CFTR (CF transmembrane conductance regulator): involved in, ISS; IEA
- KCNA5 (potassium voltage-gated channel subfamily A member 5): involved in, IMP PMID:16236819
- SLC26A3 (solute carrier family 26 member 3): involved in, ISS; IEA
